Gene list: STAT2_K562_hg19_1
Species: Homo sapiens
Database: Harmonizome dataset ENCODE Transcription Factor Binding Site Profiles
Set type: transcription factor binding site profile
Association: gene-transcription factor binding site profile associations by binding of transcription factor near transcription start site of gene in cell line
Measurement: transcription factor DNA-binding by ChIP-seq

Genes (168):
KMT2E, SSBP1, MIR1205, DHX58, HNRNPD, DDX60, LNPEP, ISG15, HIRA, SAMHD1, PARP9, CARINH, DHX15, BATF2, PRAME, RBM43, NBN, LOC153684, TRIM21, SP100, OAS1, TRIM22, MRPL40, HNRNPA2B1, MAK,
HEMK2, MED16, AIM2, RNU11, TENT5A, SDE2, TDRD7, MIR20A, MX1, STAT2, USP18, MIR17, UBE2L6, PARP14, EXOSC9, HNRNPR, POLR1B, MIR18A, SNORD48, KIF2A, IFIH1, NCOA7, IFIT3, NME7, HLA-E,
IRF2, EARS2, NAMPT, SMARCA5, MUC1, SAMD9L, CSF1, PPP2R2A, CD33, NADK, IRF7, WARS1, MIR19A, SNORD12B, PNPT1, AZI2, RSAD2, IRF1, MDC1, SNORD12C, OAS2, B2M, NMI, ZFAS1, SNHG32,
CYBC1, GCLM, SEMA4B, ANKRD45, ABCB8, OAS3, PARP10, SLC25A44, APOL6, SNORA67, RIGI, TXNIP, MAD2L1BP, STAT3, CMPK2, TOR1AIP1, PHF11, MIR92A1, ANXA2R, STAT1, ECE1, XAF1, POU3F2, HERC6, BST2,
TRMT2A, ICAM1, ADAMTS3, ARRDC4, IFI16, LGALS3BP, CREBRF, ACAA1, CCDC9, IFI35, SCYL3, TRIM25, SP110, IFIT5, BLZF1, CMTR1, WDR25, PML, SAMD9, PNRC2, APOL2, UBR1, MIR92B, EPSTI1, ZSCAN31,
PLSCR1, SSR1, DDX3X, TRIM56, IFIT1, LOC648691, CBX3, DDX60L, OASL, CD68, DGCR8, HELZ2, IFITM1, DTX3L, TRIM14, HSPA1L, MYD88, ZNFX1, LINC01011, ARHGAP11B, SHFL, SP140L, GSTK1, CRKL, IRF9,
LAP3, TMEM140, PARP12, GMPR, IFI27, RANBP1, ZC3HAV1, YDJC, UBFD1, NAPA, EIF2AK2, RBCK1, GTPBP2, MIR19B1, IFI6, SCN9A, DGLUCY, IFITM3
